frontotemporal dementia and/or amyotrophic lateral sclerosis 6
Rattus norvegicus, Alliance of Genome Resources disease annotations

An amyotrophic lateral sclerosis that has material basis in mutation in the VCP gene on chromosome 9p13.

Identifier: DOID:0060205
Synonyms: ALS14; amyotrophic lateral sclerosis 14; amyotrophic lateral sclerosis 14, with or without frontotemporal dementia; amyotrophic lateral sclerosis 14 without frontotemporal dementia; amyotrophic lateral sclerosis type 14; amyotrophic lateral sclerosis, with or without frontotemporal dementia
Parent terms: is a Frontotemporal Dementia and/or Amyotrophic Lateral Sclerosis
Evidence codes: IEA electronic annotation

Associated genes (1):
- Vcp (valosin-containing protein): implicated via orthology, IEA based on CDC48 (Sce), TER94 (Dme), VCP (Hsa)
